general adaptation syndrome
Homo sapiens, Harmonizome dataset GO Biological Process Annotations 2015

General adaptation syndrome is the set of changes in various organ systems of the body, especially the pituitary-endocrine system, in response to a wide range of strong external stimuli, both physiological and psychological. It is described as having three stages: alarm reaction, where the body detects the external stimulus; adaptation, where the body engages defensive countermeasures against the stressor; and exhaustion, where the body begins to run out of defenses. (Gene Ontology, GO_0051866)

Link: http://amigo.geneontology.org/amigo/term/GO:0051866
Set type: biological process

Genes (1):
NR4A2
